GO term: D-glycero-beta-D-manno-heptose 1,7-bisphosphate 7-phosphatase activity
Species: Escherichia coli K-12
Database: Gene Ontology annotations
Description: Catalysis of the reaction: D-glycero-beta-D-manno-heptose 1,7-bisphosphate + H2O = D-glycero-beta-D-manno-heptose 1-phosphate + phosphate.
Identifier: GO:0034200
Synonyms: D,D-heptose 1,7-bisphosphate phosphatase activity
Parent terms: is a phosphatase activity
Aspect: molecular function
Evidence codes: EXP inferred from experiment; IBA biological aspect of ancestor; IDA direct assay; IEA electronic annotation

Genes annotated directly (1):
- gmhB (D-glycero-beta-D-manno-heptose-1,7-bisphosphate 7-phosphatase): enables, IDA PMID:11751812; IDA PMID:16990279; EXP PMID:20050614; EXP PMID:20050615; 3 more
